# Chromosome 11

Organism: Gallus gallus
Source: miEAA, miRBase Chromosomes mature

microRNAs (22):
gga-miR-138-5p, gga-miR-12219-5p, gga-miR-1616, gga-miR-1560-5p, gga-miR-6595-5p, gga-miR-1571, gga-miR-6709-5p, gga-miR-138-2-3p, gga-miR-1791-5p, gga-miR-12219-3p, gga-miR-1643-3p, gga-miR-1643-5p, gga-miR-6667-5p, gga-miR-6589-5p, gga-miR-1789, gga-miR-140-5p, gga-miR-1634, gga-miR-1699, gga-miR-140-3p, gga-miR-1785, gga-miR-1560-3p, gga-miR-1791-3p
